Organism: Homo sapiens
Source: ChEA3 tissue library, retina
Content: genes co-expressed with the factor in samples of this tissue

Co-expressed genes (300):
ZNF236, NF1, CEP192, BANP, TNRC6B, KLHL11, ZNF805, ZNF460, SNX29, MGA, NCOR1, INTS2, TRAPPC8, TNRC6C, KIF16B, GAN, ZNF516, WDR7, PLCG2, ACOX1, ZNF808, NSFP1, CHD9, BPTF, ANKRD12,
NFATC3, TCF20, FHOD3, VPS13D, TULP4, SMG1P6, ZNF91, FBXO31, HAPSTR1, EXOSC6, SNRPGP4, NRSN1, LMTK2, HTT, KIAA0513, MLH3, LYST, RALGAPA1, OMG, RP11-689E3.2, ZNF543, TRIM37, ABCA10, RGPD8, CTD-3193K9.1,
CYTH1, PDE8A, RP11-403I13.4, RETREG3, KCNG2, EML6, ARID2, CTA-331F8.1, RP11-849F2.7, ZNF800, ME2, LRRC8B, N4BP3, ZNF573, HERC1, USH2A, BMP2KL, CLPB, HECTD1, SCAPER, HIPK3, JPH3, USP10, RP11-231C14.6, AC002400.1,
DNAJC5, FMN1, ZNF544, DENND4A, CTD-3138B18.4, CASKIN1, ALMS1, UNC13C, RIMS2, DNAH14, CFAP263, BRWD1, RP11-82O19.2, CFAP47, PCNX2, USP22, ZNF782, RREB1, ARK2N, PLCH2, C1orf115, LMBR1, IMPDH1, GALK2, ZFAT,
CHD6, UHRF2P1, HERC2, SSTR5, AC096949.1, ITPR2, AKAP10, RAX2, PNRC1, SFMBT2, AL109923.1, LINGO3, GUCY2D, SLC4A7, MAP3K1, FAM135A, LIN7C, RTTN, MED13, AIPL1, PRPF8, LRIT1, SCAF8, RNF19B, PHF20,
TTBK2, SUZ12P1, WDR20, TOGARAM1, CPEB3, SLC1A2, AKAP1, RPP25, PARG, VMA21, STXBP5, SNTB2, CCSER1, FAM78A, PHLPP2, TANGO6, LRRC37A15P, ZZZ3, GDAP2, SMG1P3, DUSP10, FAM169A, EYS, HELZ, TMEM215,
ALKBH5, STRN3, ANO2, SLC8A1, ADNP2, RP11-162A12.3, GAREM1, NRL, ARFGEF1, LPGAT1, VWA8, PRR35, WDR74, DYNC2H1, ULK4, DGKE, ZNF271P, DEPDC5, RP11-123C21.3, ESCO1, BRAF, FSBP, UBAP2, USP32, RMC1,
GAPVD1, CCDC134, LIFR, PRELID2, AIMP1P1, AMFR, PRKCE, RP5-1187M17.10, AC011330.5, CLEC16A, DMD, ACSL6, ABCD2, KRT8P46, DISC1, TRAJ37, CAMSAP1, ANKS3, ATP5F1A, RORA, THSD1, AHI1, CKB, BHLHE23, RP11-476I15.6,
KLHL8, CDS2, HS3ST3B1, MFSD1P1, PALB2, CARTPT, SPTBN1, MKLN1, ZNF483, RBP3, PARGP1, SLC12A5, DOK6, MKRN5P, KCNV2, PPEF2, RGS9, GPHN, TM6SF1, RP11-713H12.2, AGTPBP1, TECPR1, AANAT, ZNF625, CNKSR2,
RIMS1, SNPH, AC002553.4, OXR1, SPHKAP, ANKRD17, EXOC6B, PDE6A, SYNE2, ARHGAP5, PPFIA3, RP4-791K14.2, LNPEP, LACTBL1, BIRC6, SMG1P1, RAD54B, PDE6B, IMPG1, TAOK1, TRAJ39, ZBTB46, ARHGEF12, VCPIP1, MBNL2,
GPR152, ATP8A2, KIAA1614, DNAJC6, RBSN, CTD-2666L21.1, SV2B, RGS9BP, GABRA1, C1QL3, HLF, PTER, AQP4, DOCK4, ALDOC, GNB1, KCNA5, RASD1, LRRC37A2, PRKD3, CATSPERT, SYNE1, DDB1, FSCN2, PTK2,
UBR3, NSF, CNNM4, STMN3, EFR3A, KATNIP, DRD1, TTLL5, YPEL2, BCAS3, SYDE2, ZPBP, STPG2, PLLP, EXOC8, PRPH2, CDK13, EML5, GUCA1A, NPAT, MTA2, GABRR2, ROM1, THSD7B, MYO9A

Transcription factor: ZNF407 (zinc finger protein 407)
